# PMC5452008-EMMM-9-816-s009.xlsx-down-regulated genes-GeneName

Organism: Homo sapiens
Source: Enrichr library Rummagene signatures
Set type: gene sets mined from supplementary tables of open-access papers
Resource: https://rummagene.com/

Labelled down (151):
UPB1, VSNL1, GGTA1, S100A14, KIF12, NCAM2, CDR2L, TMA7B, ANXA13, CYP2C9, TM7SF2, DYNLT5, TSPAN8, FABP3, PER3, HSD17B14, GCK, CTSK, DBP, FUT2, FDPS, RASEF, ADH1C, FUT2BP, CYP2C19,
CYP1A1, THRSP, PDZK1IP1, PKHD1, TTC36, UPP2, ALLC, PEG10, SLC5A9, RDH12, IZUMO4, IYD, PER1, DIPK1B, CIART, TMEM178A, ITGB6, ACO1, ACSM1, TMC4, LSS, ACSS2, DDTL, CCL24, PPP1R1C,
SLCO1A2, AKR7A2, TMA7, UNC93A, DEPDC1B, LRRC17, IER5L, HEPACAM, VSTM2L, NEBL, ATPSCKMT, FADS1, MVD, ACSF2, AMY2A, SMOX, PACRG, AKR7A3, LRRC25, HOGA1, ID4, ADH1B, PRSS8, HMGCS1, KLRB1,
NOS3, PLCH2, SLC16A11, CCNB1IP1, LFNG, AMY1B, GNMT, ALDOB, GDPD4, TENM1, GUCA2B, SERPINE1, FCER1A, ADH1A, SULT1E1, AMY1C, MEP1B, DDT, MUC13, CCN2, SYT8, AFP, ANGPTL8, SNORC, PDK3,
EVPL, CAPN12, ELN, DEFB1, SQLE, GPAM, ASCL1, NPW, CDC45, CXCL9, RAB26, AKR7L, TLE2, ART5, DAO, VPS37D, MUCL3, LIPH, DDIT4, FASN, ACE2, ASB9, ADORA3, LGSN, SRD5A2,
UROC1, HBA2, CMTM4, SHD, RFLNB, DPEP2, ENPP3, SLC5A12, BBOX1, FAM151A, MROH7, AMY1A, SERPINA5, SCG5, TERB2, HBA1, CYS1, CYP2C18, ENO3, TEKTIP1, SLC30A2, CA14, BDH2, SCD, AMY2B,
PNPLA7

Study: PMC5452008
